# Cardiovascular System

Organism: Homo sapiens
Source: Enrichr library PhenGenI Association 2021
Set type: genes mapped to variants associated with a trait
Resource: https://www.ncbi.nlm.nih.gov/gap/phegeni

Genes (82):
- SHH (sonic hedgehog signaling molecule)
- DCLK2 (doublecortin like kinase 2)
- PRKD1 (protein kinase D1)
- PER3P1 (PER3 pseudogene 1)
- KLHL21 (kelch like family member 21)
- TK1 (thymidine kinase 1)
- TENT5A (terminal nucleotidyltransferase 5A)
- FXYD4 (FXYD domain containing ion transport regulator 4)
- FLJ36777
- DOCK4 (dedicator of cytokinesis 4)
- SNRPFP3 (small nuclear ribonucleoprotein polypeptide F pseudogene 3)
- NCALD (neurocalcin delta)
- FAS (Fas cell surface death receptor)
- ANKRD34B (ankyrin repeat domain 34B)
- PRKG1 (protein kinase cGMP-dependent 1)
- HSPA8P8 (heat shock protein family A (Hsp70) member 8 pseudogene 8)
- SERPINB7 (serpin family B member 7)
- MIR184 (microRNA 184)
- CHD6 (chromodomain helicase DNA binding protein 6)
- NCEH1 (neutral cholesterol ester hydrolase 1)
- HLA-DMA (major histocompatibility complex, class II, DM alpha)
- ACTA2 (actin alpha 2, smooth muscle)
- CPQ (carboxypeptidase Q)
- PIEZO2 (piezo type mechanosensitive ion channel component 2)
- MORF4L1 (mortality factor 4 like 1)
- TAC1 (tachykinin precursor 1)
- CBX4 (chromobox 4)
- RPL7AP40 (ribosomal protein L7a pseudogene 40)
- SSUH2 (ssu-2 homolog)
- SMOC2 (SPARC related modular calcium binding 2)
- RASGRF1 (Ras protein specific guanine nucleotide releasing factor 1)
- ZDHHC20P4 (ZDHHC20 pseudogene 4)
- SERPINB11 (serpin family B member 11)
- LPCAT4 (lysophosphatidylcholine acyltransferase 4)
- NCR2 (natural cytotoxicity triggering receptor 2)
- TJP1 (tight junction protein 1)
- TDGP1 (thymine-DNA glycosylase pseudogene 1)
- RASGEF1A (RasGEF domain family member 1A)
- ATP5MGP4 (ATP synthase membrane subunit g pseudogene 4)
- SRSF1P1 (serine and arginine rich splicing factor 1 pseudogene 1)
- MIR8055 (microRNA 8055)
- CYB5AP5 (cytochrome b5 type A pseudogene 5)
- MCPH1 (microcephalin 1)
- ZNF516 (zinc finger protein 516)
- UBE2E1 (ubiquitin conjugating enzyme E2 E1)
- DPPA4 (developmental pluripotency associated 4)
- UBE2E2 (ubiquitin conjugating enzyme E2 E2)
- LINC02897 (long independently transcribed non-coding RNA 2897)
- LINC01551 (long independently transcribed non-coding RNA 1551)
- NOTCH4 (notch receptor 4)
- ELAVL2 (ELAV like RNA binding protein 2)
- NKAIN2 (sodium/potassium transporting ATPase interacting 2)
- PTK2 (protein tyrosine kinase 2)
- FAM110B (family with sequence similarity 110 member B)
- NSMCE3 (NSE3 component of SMC5/6 complex)
- RPL17P25 (ribosomal protein L17 pseudogene 25)
- ZFYVE9P2 (zinc finger FYVE-type containing 9 pseudogene 2)
- IZUMO3 (IZUMO family member 3)
- H3P12 (H3 histone pseudogene 12)
- BRD2 (bromodomain containing 2)
- RPL23AP54 (ribosomal protein L23a pseudogene 54)
- ACYP2 (acylphosphatase 2)
- NAP1L1P1 (nucleosome assembly protein 1 like 1 pseudogene 1)
- DBIP2 (DBI pseudogene 2)
- NOVA1 (NOVA alternative splicing regulator 1)
- LINC00290 (long independently transcribed non-coding RNA 290)
- THBS2 (thrombospondin 2)
- CYRIA (CYFIP related Rac1 interactor A)
- LMNTD1 (lamin tail domain containing 1)
- TSBP1 (testis expressed basic protein 1)
- TBC1D16 (TBC1 domain family member 16)
- RNF32-DT (RNF32 divergent transcript)
- LDAH (lipid droplet associated hydrolase)
- RPL30P10 (ribosomal protein L30 pseudogene 10)
- LINC01276 (long independently transcribed non-coding RNA 1276)
- CA10 (carbonic anhydrase 10 (inactive))
- RPUSD4 (RNA pseudouridine synthase D4)
- RNA5SP173 (RNA, 5S ribosomal pseudogene 173)
- SORCS2 (sortilin related VPS10 domain containing receptor 2)
- CNTN5 (contactin 5)
- ACTA2-AS1 (ACTA2 antisense RNA 1)
- ANTXR1 (ANTXR cell adhesion molecule 1)
